# abnormal meiotic homologous chromosome biorientation with abnormal kinetochore orientation

Organism: Schizosaccharomyces pombe
Source: PomBase single-locus phenotype annotations

A cellular process phenotype in which homologous chromosome biorientation is abnormal during meiosis, with chromosomes that are not correctly oriented with the kinetochores facing outwards. Homologous chromosome biorientation is the process in which the sister centromeres of one chromosome attach to microtubules that emanate from the same spindle pole, ensuring that homologous maternal and paternal chromosomes are pulled in opposite directions at anaphase of meiosis I.

Genes whose perturbation gives this phenotype (1):
- rec12 (DNA topoisomerase type II (DSB-forming) Rec12/Spo11): rec12delta (deletion, microscopy) PMID:21920317

Identifier: FYPO:0005642
Synonyms: abnormal homologous chromosome biorientation with abnormal kinetochore orientation during meiosis; abnormal homologous chromosome orientation involved in meiotic metaphase I plate congression with abnormal kinetochore orientation; abnormal meiotic homologous chromosome biorientation with abnormal kinetochore position
Parent terms: is a abnormal meiotic homologous chromosome biorientation
